GO term: lipid oxidation
Species: Arabidopsis thaliana
Database: Gene Ontology annotations
Description: The removal of one or more electrons from a lipid, with or without the concomitant removal of a proton or protons, by reaction with an electron-accepting substance, by addition of oxygen or by removal of hydrogen.
Identifier: GO:0034440
Parent terms: is a lipid modification
Child terms with annotated genes: fatty acid oxidation (38); 4,4-dimethyl-9beta,19-cyclopropylsterol oxidation (2); 4-alpha-methyl-delta7-sterol oxidation (2)
Aspect: biological process
Evidence codes: IBA biological aspect of ancestor; IDA direct assay; IEA electronic annotation

Genes annotated directly (6):
- LOX3 (lipoxygenase 3): acts upstream of or within, IDA PMID:21372125 | involved in, IEA; IBA
- LOX6 (PLAT/LH2 domain-containing lipoxygenase family protein): acts upstream of or within, IDA PMID:21372125 | involved in, IEA; IBA
- LOX4 (PLAT/LH2 domain-containing lipoxygenase family protein): acts upstream of or within, IDA PMID:21372125 | involved in, IEA; IBA
- LOX1 (lipoxygenase 1): acts upstream of or within, IDA PMID:21372125 | involved in, IEA; IBA
- LOX2 (lipoxygenase 2): acts upstream of or within, IDA PMID:21372125 | involved in, IEA; IBA
- LOX5 (PLAT/LH2 domain-containing lipoxygenase family protein): acts upstream of or within, IDA PMID:21372125 | involved in, IEA; IBA

Further genes annotated to more specific terms (42):
SMO1-2, KAT5, ACX5, ACX2, PEX13, CHY1, PEX6, PEX10, ECH2, DCI1, PEX12, IBR10, ECHIA, PNC1, SMO2-2, AIM1, ETFBETA, ETFALPHA, ECI1, PKT4, TED3, PKT3, ABCD1, CYP77A4, AT3G06690,
AT5G17380, IBR3, SMO2-1, ACX4, MFP2, HCD1, HTH, ACX3, DOX1, PNC2, SMO1-1, PEX4, AT4G16800, SCP2, ACX1, ACX6, PEX1
